Organism: Bos taurus
Source: Gene Ontology annotations
Aspect: molecular function
Evidence codes: IEA electronic annotation

Genes annotated directly (2):
- CBS (cystathionine beta-synthase): enables, IEA
- CYGB (cytoglobin): enables, IEA

GO term: carbon monoxide binding
Binding to carbon monoxide (CO).
Identifier: GO:0070025
Synonyms: CO binding
Parent terms: is a small molecule binding
